Organism: Arabidopsis thaliana
Source: Gene Ontology annotations
Aspect: biological process
Evidence codes: IBA biological aspect of ancestor; IDA direct assay; IEA electronic annotation; ISS sequence or structural similarity; TAS traceable author statement

Genes annotated directly (9):
- AT4G35540 (POLLEN-EXPRESSED TRANSCRIPTION FACTOR 2): involved in, IBA
- EIF3E (eukaryotic translation initiation factor 3E): acts upstream of or within, TAS PMID:11029466
- SIG2 (RNApolymerase sigma subunit 2): acts upstream of or within, TAS PMID:9280303 | involved in, IDA PMID:10734058; IEA
- SIG4 (sigma factor 4): acts upstream of or within, TAS PMID:10984613 | involved in, IEA; ISS
- SIGA (sigma factor A): acts upstream of or within, TAS PMID:9280303 | involved in, IDA PMID:10734058; IEA
- SIGC (RNApolymerase sigma-subunit C): acts upstream of or within, TAS PMID:9280303 | involved in, IDA PMID:10734058; IEA
- SIGE (sigma factor E): acts upstream of or within, TAS PMID:10984613 | involved in, IEA; ISS
- SIGF (RNApolymerase sigma-subunit F): acts upstream of or within, TAS PMID:10984613 | involved in, IEA; ISS
- TBP2 (TATA binding protein 2): acts upstream of or within, IDA PMID:10634912 | involved in, IEA; IBA

Genes annotated directly: involved in, IEA (19):
- AT1G06790 (RNA polymerase Rpb7 N-terminal domain-containing protein)
- AT1G30455 (cyclin/Brf1-like TBP-binding domain-containing protein)
- AT1G75670 (DNA-directed RNA polymerase)
- AT3G09360 (Cyclin/Brf1-like TBP-binding protein)
- AT3G28956 (RNA polymerase II, Rpb4, core protein)
- AT3G57370 (Cyclin family protein)
- AT4G14520 (DNA-directed RNA polymerase II-like protein)
- AT5G62950 (RNA polymerase II, Rpb4, core protein)
- EER4
- NRPB4 (RNA polymerase II, Rpb4, core protein)
- NRPB7 (DNA-directed RNA polymerase II)
- NRPD4 (RNA polymerase II, Rpb4, core protein)
- NRPD7 (RNA polymerase Rpb7-like, N-terminal domain-containing protein)
- NRPE7 (RNA polymerase Rpb7-like, N-terminal domain-containing protein)
- TAF12 (TBP-associated factor 12)
- TAF4 (TBP-associated factor 4)
- TAF4B (TBP-associated factor 4B)
- TAFII15 (TBP-associated factor II 15)
- TAFII21 (TATA binding protein associated factor 21kDa subunit)

Genes annotated directly: involved in, IEA; IBA (8):
- AT2G45100 (Cyclin/Brf1-like TBP-binding protein)
- AT3G10330 (Cyclin-like family protein)
- AT4G10680 (transcription factor IIB (TFIIB) family protein)
- MEE65 (Cyclin/Brf1-like TBP-binding protein)
- PBRP (plant-specific TFIIB-related protein)
- pBRP2 (Cyclin-like family protein)
- TBP1
- TFIIB (transcription factor IIB)

Further genes annotated to more specific terms (69):
- XPB1 (DNA repair helicase XPB1-like protein)
- AT1G59460 (B-block-binding subunit of TFIIIC protein)
- RAP74
- AT1G03280 (Transcription factor TFIIE, alpha subunit)
- HAF01 (HAC13 protein (HAC13))
- AT1G59470 (B-block-binding subunit of TFIIIC protein)
- AT5G59230 (transcription factor-like protein)
- AT3G52270
- EMF1 (embryonic flower 1 (EMF1))
- AT3G15120 (P-loop containing nucleoside triphosphate hydrolases superfamily protein)
- AT4G17020 (transcription factor-like protein)
- GTF2H2 (general transcription factor II H2)
- AT1G59453 (B-block-binding subunit of TFIIIC protein)
- WDR5a (Transducin/WD40 repeat-like superfamily protein)
- TZP (zinc knuckle (CCHC-type) family protein)
- XPB2 (homolog of Xeroderma pigmentosum complementation group B 2)
- AT1G17450 (B-block binding subunit of TFIIIC)
- AT3G18310 (TATA box-binding protein associated factor RNA polymerase I subunit C)
- AT1G59077 (B-block-binding subunit of TFIIIC protein)
- AT4G20330
- SIEL (ARM repeat superfamily protein)
- AT1G18340 (basal transcription factor complex subunit-like protein)
- AT1G75510
- AT1G19485 (Transducin/WD40 repeat-like superfamily protein)
- AT3G13940 (DNA binding / DNA-directed RNA polymerase)
- TAF11 (TBP-associated factor 11)
- TAFII59 (TATA BOX ASSOCIATED FACTOR II 59)
- TAF7 (TBP-associated factor 7)
- CAK4 (CDK-activating kinase 4)
- AT4G20340 (Transcription factor TFIIE, alpha subunit)
- AT5G24450 (Transcription factor IIIC, subunit 5)
- WDR5b (Transducin/WD40 repeat-like superfamily protein)
- NRPB9B (RNA polymerases M/15 Kd subunit)
- AT1G62886 (Nucleotide excision repair, TFIIH, subunit TTDA)
- TAF6B (TBP-ASSOCIATED FACTOR 6B)
- MEE12 (maternal effect embryo arrest 12)
- AT1G42615 (TATA box-binding protein associated factor RNA polymerase I subunit B)
- AT1G07480 (Transcription factor IIA, alpha/beta subunit)
- AT1G30590
- AT4G39160 (Homeodomain-like superfamily protein)
- NRPB2 (DNA-directed RNA polymerase family protein)
- HAF2 (histone acetyltransferase of the TAFII250 family 2)
- B160 (protein B160)
- TAF5 (TBP-associated factor 5)
- CYCH;1 (cyclin H;1)
- AT2G34750
- TAF11b (TBP-associated factor 11B)
- CDKD1;1 (cyclin-dependent kinase D1;1)
- AT4G30825 (Tetratricopeptide repeat (TPR)-like superfamily protein)
- AT1G07470 (Transcription factor IIA, alpha/beta subunit)
- NRPD2B (nuclear RNA polymerase D2B)
- EMB1895 (ARM repeat superfamily protein)
- AT2G39240
- AT4G24440
- AT3G49410 (Transcription factor IIIC, subunit 5)
- AT1G05910 (cell division cycle protein 48-related / CDC48-like protein)
- AT4G21010
- TAF2 (TBP-associated factor 2)
- CDKD1;3 (cyclin-dependent kinase D1;3)
- AT1G71730 (uncharacterized protein)
- AT1G58766 (B-block-binding subunit of TFIIIC protein)
- NRPD2A (nuclear RNA polymerase D2A)
- AT3G49400 (Transducin/WD40 repeat-like superfamily protein)
- NRPB9A (RNA polymerases M/15 Kd subunit)
- HB23 (homeobox protein 23)
- AT4G20810
- FIE (Transducin/WD40 repeat-like superfamily protein)
- CLF (SET domain-containing protein)
- AT1G12400 (Nucleotide excision repair, TFIIH, subunit TTDA)

GO term: DNA-templated transcription initiation
The initial step of transcription, consisting of the assembly of the RNA polymerase preinitiation complex (PIC) at a gene promoter, as well as the formation of the first few bonds of the RNA transcript. Transcription initiation includes abortive initiation events, which occur when the first few nucleotides are repeatedly synthesized and then released, and ends when promoter clearance takes place.
Identifier: GO:0006352
Synonyms: DNA-dependent RNA polymerase complex assembly at promoter; DNA-dependent transcription, initiation; DNA-templated transcription, initiation; initiation of DNA-dependent transcription; initiation of transcription, DNA-dependent
Parent terms: is a RNA biosynthetic process; part of DNA-templated transcription
Child terms with annotated genes: DNA-templated transcriptional start site selection (2); transcription initiation at RNA polymerase I promoter (7); transcription initiation at RNA polymerase II promoter (57); transcription initiation at RNA polymerase III promoter (14); transcription preinitiation complex assembly (26)
